GO term: endosome to lysosome transport
Species: Homo sapiens
Database: Gene Ontology annotations
Description: The directed movement of substances from endosomes to lysosomes.
Identifier: GO:0008333
Parent terms: is a lysosomal transport; is a vesicle-mediated transport
Child terms with annotated genes: endosome to lysosome transport via multivesicular body sorting pathway (19); endosome to lysosome transport of low-density lipoprotein particle (2); neurotransmitter receptor transport, postsynaptic endosome to lysosome (1)
Aspect: biological process
Evidence codes: IBA biological aspect of ancestor; IDA direct assay; IEA electronic annotation; IGI genetic interaction; IMP mutant phenotype; ISS sequence or structural similarity; NAS non-traceable author statement; TAS traceable author statement

Genes annotated directly (42):
- GPRASP1 (G protein-coupled receptor associated sorting protein 1): involved in, IMP PMID:23954414
- RHOB (ras homolog family member B): involved in, IDA PMID:10508588
- AKTIP (AKT interacting protein): involved in, IMP PMID:18799622
- SNX27 (sorting nexin 27): acts upstream of or within, IMP PMID:22411990
- SORT1 (sortilin 1): involved in, IDA PMID:11331584
- DTX3L (deltex E3 ubiquitin ligase 3L): involved in, IMP PMID:24790097
- SNAPIN (SNAP associated protein): acts upstream of or within, IGI with ATG14 PMID:22797916
- HOOK2 (hook microtubule tethering protein 2): involved in, IMP PMID:18799622; IEA
- VPS18 (VPS18 core subunit of CORVET and HOPS complexes): involved in, IMP PMID:25783203; IBA
- DENND3 (DENN domain containing 3): involved in, ISS; IBA
- VAMP7 (vesicle associated membrane protein 7): involved in, IDA PMID:10888671; IBA
- VPS16 (VPS16 core subunit of CORVET and HOPS complexes): involved in, IMP PMID:25783203
- FHIP1B (FHF complex subunit HOOK interacting protein 1B): involved in, IMP PMID:18799622; IBA
- ALDH7A1 (aldehyde dehydrogenase 7 family member A1): involved in, IDA PMID:31492851
- SNX16 (sorting nexin 16): involved in, IMP PMID:12813048; IBA
- HOOK1 (hook microtubule tethering protein 1): involved in, IMP PMID:18799622; IEA
- VPS39 (VPS39 subunit of HOPS complex): involved in, IMP PMID:25266290; IMP PMID:25783203
- HOOK3 (hook microtubule tethering protein 3): involved in, IMP PMID:18799622
- VPS41 (VPS41 subunit of HOPS complex): involved in, IMP PMID:25783203
- RILP (Rab interacting lysosomal protein): involved in, IMP PMID:18272684
- CHMP3 (charged multivesicular body protein 3): involved in, IEA
- BECN2 (beclin 2): acts upstream of or within, IMP PMID:23954414 | involved in, IMP PMID:23954414; IEA
- RAB7B (RAB7B, member RAS oncogene family): involved in, IBA
- BIN1 (bridging integrator 1): involved in, IMP (has input BACE1; has start location early endosome) PMID:27179792
- TRAK1 (trafficking kinesin protein 1): involved in, IDA PMID:18675823; IBA
- TGFBRAP1 (transforming growth factor beta receptor associated protein 1): involved in, IMP PMID:25266290
- VPS11 (VPS11 core subunit of CORVET and HOPS complexes): involved in, IMP PMID:25783203
- RAB12 (RAB12, member RAS oncogene family): involved in, ISS
- MGRN1 (mahogunin ring finger 1): involved in, IMP PMID:17229889; IBA
- ADRB2 (adrenoceptor beta 2): involved in, TAS PMID:9507004
- VIPAS39 (VPS33B interacting protein, apical-basolateral polarity regulator, spe-39 homolog): involved in, IMP PMID:19109425
- PLEKHF2 (pleckstrin homology and FYVE domain containing 2): involved in, IBA
- ATG14 (autophagy related 14): acts upstream of or within, IGI with SNAPIN PMID:22797916
- TRAK2 (trafficking kinesin protein 2): involved in, IEA
- RAB7A (RAB7A, member RAS oncogene family): involved in, IMP PMID:18272684; IBA
- VPS33A (VPS33A core subunit of CORVET and HOPS complexes): involved in, IMP PMID:25783203
- HMGXB4 (HMG-box containing 4): involved in, NAS PMID:10329004
- PLEKHF1 (pleckstrin homology and FYVE domain containing 1): involved in, IBA
- SCYL2 (SCY1 like pseudokinase 2): involved in, IDA (causally upstream of negative regulation of canonical Wnt signaling pathway) PMID:19643732
- MTM1 (myotubularin 1): involved in, IDA PMID:14722070
- KIF13A (kinesin family member 13A): involved in, IMP PMID:19841138
- EPG5 (ectopic P-granules 5 autophagy tethering factor): involved in, IMP PMID:29130391

Shown not to apply (2):
- VPS33B (VPS33B late endosome and lysosome associated): involved in, IMP PMID:25783203
- VIPAS39 : involved in, IMP PMID:25783203

Further genes annotated to more specific terms (21):
AP3D1, ARL8B, CHMP1A, CHMP1B, CHMP2A, CHMP2B, CHMP4A, CHMP4B, CHMP4C, CHMP5, CHMP6, CHMP7, LYST, MVB12A, RUFY4, SNX32, TPCN2, UBXN6, VCP, VPS4A, VPS4B
